Phenotype: decreased arginine import
Species: Schizosaccharomyces pombe
Database: PomBase single-locus phenotype annotations
Description: A cellular process phenotype observed in the vegetative growth phase of the life cycle in which the import of arginine into the cell occurs to a lower extent than normal.
Identifier: FYPO:0001592
Synonyms: decreased arginine import during vegetative growth; decreased arginine import into cell; decreased arginine uptake; decreased L-arginine import; decreased L-arginine import across plasma membrane; reduced arginine import
Parent terms: is a decreased amino acid import during vegetative growth; is a abnormal arginine import

Genes whose perturbation gives this phenotype (8):
- tsc1 (Rheb GAP, hamartin Tsc1): tsc1delta (deletion, Substance quantification) PMID:16115814; tsc1delta (deletion, Substance quantification) PMID:14718525
- tor2 (TORC1 serine/threonine protein kinase Tor2): tor2-51 (unknown, Not assayed or wild type, Substance quantification) PMID:24344203
- tsc2 (Rheb GAP, tuberin Tsc2): tsc2-N1191K (amino_acid_mutation, Not assayed or wild type, Substance quantification) PMID:14718525; tsc2delta (deletion, Substance quantification) PMID:16115814; tsc2delta (deletion, Substance quantification) PMID:24344203; 1 more
- vba2 (vacuolar amino acid uptake transporter): vba2delta (deletion, Substance quantification) PMID:20944394
- pas1 (cyclin Pas1): pas1delta (deletion, Substance quantification) PMID:16115814
- any1 (arrestin-related substrate adaptor Any1): can1-1 (amino_acid_mutation, Not assayed or wild type, Substance quantification) PMID:18357653
- avt5 (vacuolar amino acid transmembrane transporter Avt5): avt5delta (deletion, Substance quantification) PMID:20388511
- isp7 (2-oxoglutarate-Fe(2+) oxygenase superfamily protein): isp7delta (deletion, Substance quantification) PMID:24344203; isp7delta (deletion, cell growth assay) PMID:24344203
